Organism: Rattus norvegicus
Source: miEAA, GO Annotations indirect mature

microRNAs (1):
rno-miR-26a-5p

microRNA set: positive regulation of anterograde synaptic vesicle transport (GO:1903744)
